GO term: sterol sensor activity
Species: Canis lupus familiaris
Database: Gene Ontology annotations
Description: Binding to and responding, e.g. by conformational change, to changes in the cellular level of a sterol.
Identifier: GO:0032935
Synonyms: sterol sensing activity
Parent terms: is a lipid sensor activity
Aspect: molecular function
Evidence codes: IEA electronic annotation

Genes annotated directly (4):
- OSBPL1A (oxysterol binding protein like 1A): enables, IEA
- DCTN1 (dynactin subunit 1): contributes to, IEA
- RILP (Rab interacting lysosomal protein): contributes to, IEA
- SLC38A9 (solute carrier family 38 member 9): enables, IEA
